Gene list: ChIP_NANOG_18358816
Species: Homo sapiens
Database: Harmonizome dataset ESCAPE Omics Signatures of Genes and Proteins for Stem Cells
Study: PMID:18358816
Set type: PubMedID
Association: gene-PubMedID associations by PubMedID of publication reporting gene signature
Measurement: association by data aggregation

Genes (1139):
A2M, AAAS, AANAT, AASDHPPT, ABCA8, ABCG2, ABHD11, ABHD16A, ABHD17C, ABHD2, ACKR3, ACOT9, ACP6, ACSBG2, ACTN4, ADAM19, ADAMTS7, ADGRA2, ADIPOR2, ADO, ADRA2A, ADRB2, AGPAT1, AGTRAP, AHCY,
AKAP1, AKAP12, AKAP19, ALCAM, ALDH1A2, ALDH2, ALG12, ALG13, ALPL, AMMECR1L, AMPD3, AMT, ANGEL2, ANK3, ANKLE2, ANKRD1, ANKRD10, ANKRD52, ANO9, ANP32A, AOX1, APOA1, APOA2, AQP11, ARF4,
ARFGAP2, ARHGAP12, ARHGAP26, ARID3B, ARIH2, ARL6IP5, ARMCX1, ARRB2, ARSA, ASNS, ASPHD2, ASXL1, ATAD2B, ATCAY, ATG101, ATG14, ATG2A, ATL3, ATP1B1, ATP5IF1, ATP5MC1, ATP6V0A2, ATP8A1, AURKA, AURKB,
B3GAT3, B3GNT1, B3GNT7, B4GALT1, BACH2, BAG2, BAIAP2, BASP1, BCAR1, BCL2A1, BCL3, BHLHE41, BIRC2, BIRC6, BLNK, BLVRA, BMERB1, BMI1, BMP4, BORA, BORCS7, BPHL, BRCA1, BRD2, BRINP3,
BRMS1, BRMS1L, BRPF1, BTBD9, BTN2A2, BUD23, C15orf62, C17orf67, C9orf152, CABCOCO1, CACNA1C, CACNA1E, CACNA2D1, CACYBP, CALCOCO2, CALHM2, CALY, CAMK1G, CAPSL, CASP3, CASQ2, CBR3, CBX1, CBX5, CBX7,
CCDC12, CCDC159, CCDC187, CCDC28A, CCDC38, CCDC60, CCDC85A, CCKAR, CCN2, CCNF, CCP110, CCR6, CCT8, CD180, CD24, CD274, CD300LD, CD37, CD38, CD3E, CD59, CDC25C, CDC42EP4, CDC45, CDCA2,
CDCA3, CDH20, CDH3, CDHR1, CDIN1, CDK11B, CDK5R2, CDK6, CDKN1B, CDX1, CELA2A, CELSR1, CENPA, CEP128, CEP57, CEP70, CERKL, CFAP96, CFC1, CHAT, CHCHD1, CHCHD3, CHD9, CHEK2, CHML,
CHMP1B, CHST10, CIPC, CITED2, CKAP2L, CKS2, CLPB, CMKLR2, CNOT10, CNR1, CNTD1, COA3, COBL, COL18A1, COL4A2, COMMD3, COPRS, COPS4, COPS7B, COQ5, COX10, COX20, CPSF4L, CREB3, CREG1,
CRELD2, CRIPT, CRIPTO, CSAD, CSRP1, CST3, CSTF1, CTBP2, CTC1, CTDSP1, CTNNA1, CUX1, CXXC4, CYB561, CYB561A3, CYB5R5, CYP2U1, DAB1, DAPK1, DAPP1, DBF4, DCAF11, DCTN6, DCUN1D3, DDAH1,
DDX56, DEFB1, DENND1B, DENND2C, DGKE, DHPS, DHRS3, DIDO1, DIO3, DIXDC1, DKK1, DLL1, DLL3, DLL4, DNAH14, DNAI3, DNAI4, DNAI7, DNAJB6, DNAJC21, DNAJC27, DNAJC30, DNAJC7, DNAJC8, DND1,
DNMT3A, DOK5, DPPA3, DPYSL3, DPYSL4, DST, DUSP12, DUSP6, DYNC1I2, DYRK3, E2F4, ECT2, EDN1, EEF2K, EEF2KMT, EGF, EI24, EID3, EIF2AK3, EIF2B5, EIF3K, EIF4A2, EIF4E1B, ELAVL2, ELK3,
ELMO1, ELOC, EMB, EMC4, ENAH, ENC1, ENO4, ENPP3, EPB41, EPC1, EPC2, EPCAM, EPHX2, ERAL1, ERAS, ERCC1, ERP44, ESRP1, ETFBKMT, ETFRF1, ETV1, ETV5, EVX1, EXOC3L1, EYA1,
F11R, F13B, FAHD2A, FAM120C, FAM13B, FAM162A, FAM20B, FAM53C, FAM76B, FAM91A1, FASTKD2, FASTKD4, FBF1, FBP1, FBXL8, FBXO15, FBXO27, FCGR2B, FEM1A, FGB, FGD4, FGF4, FGF5, FGFBP1, FGFR2,
FIGN, FKBP7, FLAD1, FLCN, FLNB, FLRT3, FN1, FNDC11, FRAT2, FRS2, FRS3, FRYL, FTH1, FTSJ3, FUBP3, FXYD4, FYRD1, FZD10, FZD2, FZD8, G2E3, GABBR1, GABRG1, GAD2, GADD45G,
GALNT1, GALNT14, GALR2, GBP1, GBP5, GBX2, GCHFR, GCLM, GID8, GIPC2, GJA1, GJA9, GJB3, GJB4, GJB5, GLRX2, GLUL, GNPNAT1, GNRH1, GOLPH3L, GOT1, GP5, GPA33, GPC4, GPD2,
GPR139, GPR152, GPR19, GPR83, GRAP2, GRHL3, GRK3, GRSF1, GSC, GSR, GSTA4, GTF2A1, GTF2H4, GTPBP4, H1-5, H2AC11, H2BC17, H3-3B, H3C11, HARS2, HAS2, HAS3, HCK, HDAC10, HDGF,
HESX1, HEXB, HEXIM1, HHIP, HIKESHI, HINFP, HLF, HMGCR, HMMR, HNF4G, HNRNPA1, HNRNPDL, HNRNPL, HOPX, HOXB1, HOXB13, HOXD12, HOXD4, HPS1, HS3ST3B1, HS6ST2, HSCB, HSD17B11, HSDL2, HSF4,
HSP90AA1, HSP90AB1, HTR1B, HYAL1, HYAL3, ID1, ID2, IDH1, IDUA, IER5, IFFO2, IFITM1, IFITM2, IFITM5, IFNGR2, IFRD1, IFT70A, IGF1, IGF2BP3, IGFBP2, IGFBPL1, IL13, IL18RAP, IL20RA, IL2RG,
IL6ST, INVS, IRF2BPL, IRX1, IRX4, IST1, ITGA1, ITGB3BP, ITGB6, ITPK1, JARID2, KAT2B, KAT7, KATNAL1, KBTBD3, KCNB1, KCNE2, KCNH7, KCNIP2, KCNMB2, KCNRG, KCTD9, KDM2B, KDM4A, KDM5B,
KDM8, KHSRP, KIFC1, KIFC3, KIT, KLF11, KLF2, KLF5, KLF9, KLHDC7A, KLK1, KLK7, KLRB1, KMO, KMT2B, KNG1, KPNB1, KRT1, KRT17, KRT23, KRT85, L3MBTL2, LAMC1, LAMC2, LARGE1,
LDB1, LDHB, LEFTY2, LENEP, LGI1, LHX1, LHX5, LIPH, LMAN2, LMBRD2, LMO4, LNPEP, LOC646862, LPAR4, LPAR6, LPP, LRIF1, LRIG3, LRPAP1, LRRC2, LRRC34, LRRN2, LRRTM3, LURAP1L, LY96,
LYRM1, LYSMD3, M6PR, MACO1, MAL, MAN1A1, MAP10, MAP1LC3B, MAP3K3, MAP4K1, MAP7, MAPK4, MATCAP1, MAX, MB, MB21D2, MBP, MBTPS2, MCEE, MCL1, MCM3, MCTP2, MCTS1, MDH1B, MED12,
MED19, MEOX2, METTL6, METTL9, MGAT3, MGAT4C, MIB2, MIER1, MIF, MIMS1, MIX23, MLLT6, MLXIP, MMACHC, MOB4, MOBP, MPHOSPH10, MPHOSPH8, MPLKIP, MREG, MRPL37, MRPL50, MRPS23, MRRF, MS4A10,
MSC, MSH6, MSLN, MSX2, MTA2, MTCL3, MTHFD1, MTMR12, MTRF1L, MTSS1, MTUS1, MYBL2, MYCN, MYH9, MYO1G, MYO5A, MZF1, MZT1, N4BP3, NAA80, NABP1, NABP2, NANOG, NAT8, NBR1,
NCK2, NDC1, NDUFB2, NDUFS5, NDUFS8, NECTIN3, NEFL, NEIL2, NEK8, NEURL1, NEUROD1, NEUROG1, NFE2L2, NFE2L3, NFIB, NFKBIA, NHEJ1, NICN1, NID2, NINJ1, NIT2, NKAIN3, NKAIN4, NKIRAS2, NKX2-2,
NKX3-2, NODAL, NOLC1, NOSIP, NOSTRIN, NOTCH4, NPTX2, NQO1, NR0B1, NR3C1, NRAS, NRSN1, NSF, NSL1, NSMAF, NTN1, NUCKS1, NUDCD2, NUDT13, NUFIP2, NUP35, NUP58, OAS1, OAS2, OAZ2,
OGT, OLFML2A, OLIG2, OMA1, OR2A25, OR2B11, OS9, OSR2, OTOP1, OTUD7B, OTX2, PACS1, PAK4, PALM2AKAP2, PAM16, PAQR3, PAQR7, PARK7, PARP6, PATJ, PATZ1, PAX6, PAX7, PCCB, PCDHGA11,
PCDHGA9, PCDHGB6, PCDHGB7, PCDHGC4, PCDHGC5, PCGF2, PDCD7, PDE6D, PDE6H, PDGFA, PDGFC, PDK1, PDLIM1, PDPK1, PDPN, PDYN, PEF1, PGAP6, PHACTR1, PHC1, PHF11, PICALM, PIDD1, PIGF, PIP4K2A,
PIPOX, PIRT, PITPNB, PKDCC, PKIA, PKMYT1, PKN3, PLA2G10, PLA2G4E, PLAT, PLAUR, PLCE1, PLEKHA1, PLEKHA3, PLEKHF1, PLEKHF2, PLEKHG3, PLGRKT, PLIN3, PLPP1, PLRG1, PLSCR1, PMPCB, PNPLA2, POFUT4,
POLG, POLR3B, PORCN, POU2F1, POU5F1, PPHLN1, PPIL2, PPIP5K2, PPM1A, PPM1B, PPP1R14D, PPP1R15B, PPP1R1A, PPP2R2A, PPP2R2B, PPP2R5B, PPP6R3, PQBP1, PRAP1, PRCC, PRIMPOL, PRKG2, PRMT8, PRPF3, PRPF31,
PRPS1, PRR11, PRR13, PRRG2, PSAT1, PSMB3, PTCH1, PTF1A, PTGER2, PTGES, PTGFRN, PTPN12, PTPN3, PTRH2, R3HDM1, RAB20, RAB38, RAB8A, RAD54L, RADIL, RAE1, RAI1, RAI14, RALGPS2, RALY,
RANBP1, RANGAP1, RARG, RARS1, RASGRP2, RAX, RBBP5, RBBP7, RBFA, RBM14, RBM18, RBM41, RBM6, RBMX, RCN1, RDX, REEP3, REN, RERG, REST, RFX1, RFX4, RGS14, RGS16, RGS20,
RHBDD2, RHD, RHOF, RIF1, RIGI, RLIM, RMND5B, RNF10, RNF13, RNF182, RNF41, RNF5, RNFT2, RNMT, ROR1, RPAP1, RPE, RPL10, RPL37A, RPLP2, RPP25, RPS10, RPS21, RPS26, RTP4,
RUNX1T1, RXFP3, RYBP, S1PR5, SAA3P, SACS, SALL1, SALL3, SALL4, SAPCD1, SARS1, SASH1, SASH3, SATB1, SCD, SCGB3A1, SCGN, SCRT1, SDC2, SDCCAG8, SDHB, SEC61G, SECISBP2, SELENOH, SELENOK,
SELENOT, SELENOV, SEPSECS, SERINC5, SERPINB13, SESN3, SEZ6, SFRP1, SFTPD, SGK1, SHC1, SHC4, SHCBP1L, SHE, SHF, SHISA2, SHKBP1, SHOC2, SHROOM3, SIN3A, SINHCAF, SIRPA, SKA2, SLC11A1, SLC12A2,
SLC12A4, SLC13A2, SLC15A1, SLC18A3, SLC19A3, SLC1A3, SLC20A1, SLC25A1, SLC25A17, SLC25A20, SLC25A21, SLC25A36, SLC25A40, SLC25A5, SLC25A51, SLC27A2, SLC35B4, SLC35F2, SLC39A14, SLC44A4, SLC46A3, SLC5A1, SLC5A11, SLC6A1, SLC6A15,
SLC7A3, SLC7A7, SLC7A9, SLC9A2, SLC9B1, SLCO4A1, SMAP2, SMARCAL1, SMARCC2, SMCR8, SMG1, SMNDC1, SMS, SNRPN, SNUPN, SNURF, SNX10, SNX12, SNX24, SNX5, SOCS3, SOCS7, SOD2, SOX13, SOX2,
SPARC, SPARCL1, SPATS1, SPIC, SPINDOC, SPINK1, SPINT1, SPIRE2, SPMAP1, SPP1, SPRED1, SPRED2, SPRY2, SPRY4, SPSB2, SPTBN2, SRMS, SRP14, SRSF11, SSBP3, SSPOP, STAC2, STAG1, STAMBPL1, STARD4,
STAT2, STEAP4, STK35, STK38, STK40, STMN2, STRM, STT3B, SULF2, SUMO3, SUSD2, SUSD6, SWT1, SYPL2, SYT14, SYT17, SYT3, TAF1C, TAGLN2, TAPBP, TARS2, TBC1D13, TBC1D9, TBL1X, TBL1XR1,
TBX20, TBX3, TBXT, TCEA1, TCEA3, TCIRG1, TCL1A, TDH, TDRD3, TENT2, TERF2, TEX11, TEX264, TEX56P, TFAP2A, TFAP2C, TFAP4, TFCP2L1, TFPI, TFPT, TGIF1, TGIF2, TGM3, THAP2, THBS2,
THNSL2, THY1, TIAL1, TICRR, TIMM17B, TJP2, TKTL1, TLCD1, TLCD3A, TLE3, TLE4, TLE6, TM4SF5, TM9SF3, TMEFF1, TMEM131, TMEM138, TMEM161A, TMEM192, TMOD3, TMPRSS11D, TMX2, TNFAIP6, TNFAIP8, TNFRSF19,
TOMM40L, TOMM6, TOP3A, TP53BP1, TPD52, TPRKB, TRADD, TRAK2, TRAP1, TRAPPC13, TRAPPC5, TRIM2, TRIM23, TRIM25, TRIM44, TRIM8, TRMT1L, TRMT2A, TSPAN14, TSPAN15, TSPAN17, TSPAN9, TTC23, TTC39B, TTL,
TTLL6, TUBB, TUBB2B, TUBB3, TUBB4B, TUFM, TUT1, TWSG1, TXLNG, TXNDC5, TXNL4A, UBA3, UBB, UBE2D3, UBE2O, UBXN2A, UCK2, UFD1, UFM1, UFSP2, UHRF2, ULK1, UNK, UPP1, USP43,
USP44, USP48, USP5, UTF1, UTP11, UTS2R, VANGL1, VCP, VEGFC, VIM, VLDLR, VMP1, VSTM5, WASF3, WDFY3, WDR47, WNT8A, WRAP53, WSB2, XPO1, XRN2, YARS2, ZBTB32, ZBTB44, ZC3H3,
ZC3HAV1, ZCRB1, ZDHHC14, ZFC3H1, ZFP36L1, ZFP37, ZFP42, ZFP57, ZFR2, ZIC2, ZIC5, ZNF146, ZNF148, ZNF182, ZNF189, ZNF205, ZNF260, ZNF274, ZNF280B, ZNF280C, ZNF354A, ZNF428, ZNF444, ZNF467, ZNF496,
ZNF512, ZNF521, ZNF566, ZNF595, ZNF608, ZNF616, ZNF689, ZNF704, ZNF780A, ZNF830, ZSCAN10, ZSCAN2, ZSWIM9, ZW10
